Atf-2 (Activating transcription factor-2)
Drosophila melanogaster, TFLink, small- and large-scale evidence

Targets (28):
Alg3 Boot CBP CG12194 CG1888 CG34126 CG34126-RB CG43293 CG7099 CG8892 CIA30 D19B Dus2 Fbxl4 Fkbp14 for HmgZ Ing5 l(2)not2 Lon moody Pal1 Pdrg1 PIG-F Ripalpha
RpL7 sp3 tank
